Organism: Homo sapiens
Source: Rat Genome Database disease ontology annotations
Further genes annotated only to more specific terms: 343
Evidence codes: ISO sequence orthology

Genes annotated directly (1):
- CCR2 (C-C motif chemokine receptor 2): ISO PMID:20543668

Disease: Thoracic Injuries
General or unspecified injuries to the chest area.
Identifier: DOID:9001954
Synonyms: Chest Injuries; Chest Injury; Thoracic Injury
Parent terms: is a Wounds and Injuries
Child terms with annotated genes: Lung Injury (337); Chest Trauma (1); Heart Injuries (14); Rib Fractures (1)
